Organism: Homo sapiens
Source: miEAA, MNDR precursor

microRNAs (415):
hsa-mir-301b, hsa-mir-1247, hsa-mir-571, hsa-mir-662, hsa-mir-625, hsa-mir-199b, hsa-mir-27b, hsa-mir-147a, hsa-mir-628, hsa-mir-1322, hsa-mir-3148, hsa-mir-99a, hsa-mir-619, hsa-mir-211, hsa-mir-376b, hsa-mir-602, hsa-mir-127, hsa-mir-30e, hsa-mir-371a, hsa-mir-1915, hsa-mir-1245a, hsa-mir-362, hsa-mir-497, hsa-mir-150, hsa-mir-3940,
hsa-mir-183, hsa-mir-484, hsa-mir-155, hsa-mir-148a, hsa-mir-520a, hsa-mir-372, hsa-mir-1299, hsa-mir-503, hsa-mir-423, hsa-mir-18b, hsa-let-7e, hsa-mir-2861, hsa-mir-381, hsa-mir-101-2, hsa-mir-149, hsa-mir-500a, hsa-mir-601, hsa-mir-1293, hsa-mir-18a, hsa-mir-186, hsa-mir-323b, hsa-mir-326, hsa-mir-922, hsa-mir-617, hsa-mir-29a,
hsa-mir-422a, hsa-mir-223, hsa-mir-569, hsa-mir-140, hsa-mir-489, hsa-mir-577, hsa-mir-766, hsa-mir-650, hsa-mir-30d, hsa-mir-548b, hsa-mir-28, hsa-mir-181a-2, hsa-mir-1296, hsa-mir-523, hsa-mir-302b, hsa-mir-134, hsa-mir-384, hsa-mir-596, hsa-mir-27a, hsa-mir-26b, hsa-mir-520e, hsa-mir-330, hsa-mir-633, hsa-mir-376c, hsa-mir-29c,
hsa-mir-765, hsa-mir-96, hsa-mir-627, hsa-mir-582, hsa-mir-142, hsa-mir-122, hsa-mir-378g, hsa-mir-32, hsa-mir-429, hsa-mir-518c, hsa-mir-610, hsa-mir-379, hsa-mir-621, hsa-mir-34b, hsa-mir-591, hsa-mir-520b, hsa-mir-574, hsa-mir-302a, hsa-mir-675, hsa-mir-448, hsa-mir-3196, hsa-mir-551a, hsa-mir-196a-2, hsa-mir-184, hsa-mir-655,
hsa-mir-193b, hsa-mir-325, hsa-mir-320e, hsa-mir-612, hsa-mir-126, hsa-mir-296, hsa-mir-592, hsa-mir-193a, hsa-mir-1246, hsa-mir-425, hsa-mir-654, hsa-mir-409, hsa-mir-361, hsa-mir-661, hsa-mir-335, hsa-mir-1287, hsa-mir-200b, hsa-mir-154, hsa-mir-527, hsa-mir-378i, hsa-mir-493, hsa-mir-517c, hsa-mir-1249, hsa-mir-632, hsa-mir-658,
hsa-mir-20a, hsa-mir-23b, hsa-mir-595, hsa-mir-552, hsa-mir-708, hsa-mir-1202, hsa-mir-660, hsa-mir-487b, hsa-mir-616, hsa-mir-323a, hsa-mir-510, hsa-mir-504, hsa-mir-152, hsa-mir-214, hsa-mir-342, hsa-mir-640, hsa-mir-663b, hsa-mir-1183, hsa-mir-1227, hsa-mir-485, hsa-mir-498, hsa-mir-1297, hsa-mir-378h, hsa-mir-1231, hsa-mir-1180,
hsa-mir-598, hsa-mir-181d, hsa-mir-33b, hsa-mir-1323, hsa-mir-301a, hsa-mir-99b, hsa-mir-520g, hsa-mir-524, hsa-mir-197, hsa-mir-506, hsa-mir-455, hsa-mir-874, hsa-mir-1827, hsa-mir-433, hsa-mir-339, hsa-mir-637, hsa-mir-378c, hsa-mir-544a, hsa-mir-452, hsa-mir-570, hsa-mir-191, hsa-mir-885, hsa-mir-200c, hsa-mir-1234, hsa-mir-935,
hsa-mir-449b, hsa-mir-210, hsa-mir-450b, hsa-mir-525, hsa-mir-374b, hsa-mir-520c, hsa-mir-519b, hsa-mir-744, hsa-mir-190a, hsa-mir-1305, hsa-mir-133b, hsa-mir-641, hsa-mir-635, hsa-mir-518e, hsa-mir-1245b, hsa-mir-605, hsa-mir-338, hsa-mir-221, hsa-mir-873, hsa-mir-216b, hsa-mir-659, hsa-mir-520h, hsa-mir-15a, hsa-mir-4306, hsa-mir-337,
hsa-mir-1290, hsa-mir-22, hsa-mir-1181, hsa-mir-195, hsa-mir-10b, hsa-mir-15b, hsa-mir-449a, hsa-mir-501, hsa-mir-614, hsa-mir-505, hsa-mir-130a, hsa-mir-557, hsa-mir-1271, hsa-mir-421, hsa-mir-4257, hsa-mir-548c, hsa-mir-202, hsa-mir-374a, hsa-mir-141, hsa-mir-132, hsa-mir-572, hsa-let-7b, hsa-mir-302d, hsa-mir-1260a, hsa-mir-375,
hsa-mir-29b-1, hsa-mir-1909, hsa-mir-1228, hsa-mir-1303, hsa-mir-215, hsa-mir-629, hsa-mir-942, hsa-mir-542, hsa-mir-499a, hsa-mir-1179, hsa-mir-3151, hsa-mir-143, hsa-mir-33a, hsa-mir-369, hsa-mir-101-1, hsa-mir-148b, hsa-mir-300, hsa-mir-545, hsa-mir-638, hsa-mir-622, hsa-mir-933, hsa-mir-511, hsa-mir-642a, hsa-mir-647, hsa-mir-608,
hsa-mir-382, hsa-mir-938, hsa-mir-491, hsa-mir-519d, hsa-mir-769, hsa-mir-1286, hsa-mir-10a, hsa-mir-668, hsa-mir-208b, hsa-mir-767, hsa-mir-95, hsa-mir-31, hsa-mir-378e, hsa-mir-487a, hsa-mir-139, hsa-mir-302e, hsa-mir-346, hsa-mir-324, hsa-mir-513b, hsa-mir-205, hsa-mir-92b, hsa-mir-500b, hsa-mir-567, hsa-mir-518b, hsa-mir-1275,
hsa-mir-378f, hsa-mir-3186, hsa-let-7d, hsa-mir-532, hsa-mir-513c, hsa-mir-188, hsa-mir-593, hsa-mir-200a, hsa-mir-492, hsa-mir-1224, hsa-mir-365b, hsa-mir-488, hsa-mir-507, hsa-mir-340, hsa-mir-589, hsa-mir-1236, hsa-mir-630, hsa-mir-454, hsa-mir-377, hsa-mir-499b, hsa-mir-526b, hsa-mir-944, hsa-mir-561, hsa-mir-502, hsa-mir-17,
hsa-mir-519e, hsa-mir-624, hsa-mir-299, hsa-mir-212, hsa-mir-663a, hsa-mir-590, hsa-mir-185, hsa-mir-378b, hsa-mir-517a, hsa-mir-1266, hsa-mir-136, hsa-mir-370, hsa-mir-564, hsa-mir-23a, hsa-mir-518f, hsa-mir-146a, hsa-mir-711, hsa-mir-217, hsa-mir-583, hsa-mir-451b, hsa-mir-449c, hsa-mir-2355, hsa-mir-410, hsa-mir-98, hsa-mir-302f,
hsa-mir-373, hsa-mir-196b, hsa-mir-130b, hsa-mir-216a, hsa-mir-383, hsa-mir-1229, hsa-mir-125a, hsa-mir-30b, hsa-mir-652, hsa-mir-615, hsa-mir-378a, hsa-mir-147b, hsa-mir-100, hsa-mir-3163, hsa-mir-483, hsa-mir-331, hsa-let-7c, hsa-mir-490, hsa-mir-494, hsa-mir-600, hsa-let-7g, hsa-mir-208a, hsa-mir-19a, hsa-mir-367, hsa-mir-34c,
hsa-mir-584, hsa-mir-363, hsa-mir-224, hsa-mir-519c, hsa-mir-135b, hsa-mir-451a, hsa-mir-1471, hsa-mir-181c, hsa-mir-1273c, hsa-mir-151b, hsa-mir-206, hsa-mir-1258, hsa-mir-718, hsa-mir-345, hsa-mir-522, hsa-mir-520d, hsa-mir-758, hsa-mir-539, hsa-mir-495, hsa-mir-657, hsa-mir-411, hsa-mir-146b, hsa-mir-760, hsa-mir-182, hsa-mir-222,
hsa-mir-25, hsa-mir-21, hsa-mir-187, hsa-mir-298, hsa-let-7i, hsa-mir-2110, hsa-mir-190b, hsa-mir-603, hsa-mir-297, hsa-mir-642b, hsa-mir-636, hsa-mir-106b, hsa-mir-508, hsa-mir-320a, hsa-mir-328, hsa-mir-1469, hsa-mir-365a, hsa-mir-432, hsa-mir-648, hsa-mir-424, hsa-mir-575, hsa-mir-106a, hsa-mir-520f, hsa-mir-151a, hsa-mir-1256,
hsa-mir-431, hsa-mir-20b, hsa-mir-611, hsa-mir-93, hsa-mir-302c, hsa-mir-599, hsa-mir-646, hsa-mir-1301, hsa-mir-1207, hsa-mir-145, hsa-mir-34a, hsa-mir-204, hsa-mir-30a, hsa-mir-544b, hsa-mir-671

microRNA set: Leukemia lymphoblastic acute
